Disease: Thoracolumbar scoliosis
Species: Homo sapiens
Database: DisGeNET, all sources
UMLS: C0749379
Class: Disease or Syndrome

Score 0.1 to 0.3 (20):
- ABCD1 (ATP binding cassette subfamily D member 1)
- COL6A2 (collagen type VI alpha 2 chain)
- FBN2 (fibrillin 2)
- GBA1 (glucosylceramidase beta 1)
- ROR2 (ROR family WNT receptor 2)
- PDGFRB (platelet derived growth factor receptor beta)
- PEX6 (peroxisomal biogenesis factor 6)
- PLOD1 (procollagen-lysine,2-oxoglutarate 5-dioxygenase 1)
- RPS6KA3 (ribosomal protein S6 kinase A3)
- SOX5 (SRY-box transcription factor 5)
- TTN (titin)
- USP9X (ubiquitin specific peptidase 9 X-linked)
- TMEM94 (transmembrane protein 94)
- CLCF1 (cardiotrophin like cytokine factor 1)
- FKBP14 (FKBP prolyl isomerase 14)
- PIEZO2 (piezo type mechanosensitive ion channel component 2)
- ROBO3 (roundabout guidance receptor 3)
- MYO18B (myosin XVIIIB)
- RSPRY1 (ring finger and SPRY domain containing 1)
- TTN-AS1 (TTN antisense RNA 1)
